GO term: histone H3K9 demethylase activity
Species: Macaca mulatta
Database: Gene Ontology annotations
Description: Catalysis of the removal of a methyl group from a modified lysine residue at position 9 of the histone H3 protein.
Identifier: GO:0032454
Synonyms: histone demethylase activity (H3-K9 specific); histone H3-K49 demethylase activity; histone H3-methyl-lysine-9 demethylase activity
Parent terms: is a histone H3 demethylase activity
Child terms with annotated genes: histone H3K9me/H3K9me2 demethylase activity (6); histone H3K9me2/H3K9me3 demethylase activity (7)
Aspect: molecular function
Evidence codes: IBA biological aspect of ancestor; IEA electronic annotation

Genes annotated directly (3):
- A0A5F7ZXV8: enables, IBA
- KDM1A (lysine demethylase 1A): enables, IEA
- A0A1D5QI20: enables, IBA

Genes annotated directly: enables, IBA; IEA (7):
JMJD1C, KDM4A, KDM4B, KDM4D, KDM7A, PHF2, PHF8

Genes annotated directly: enables, IEA; IBA (4):
- KDM4C (lysine demethylase 4C)
- KDM3A (lysine demethylase 3A)
- HR (HR lysine demethylase and nuclear receptor corepressor)
- KDM3B (lysine demethylase 3B)
